Organism: Mus musculus
Source: Mouse Genome Informatics, Mammalian Phenotype annotations of single-gene genotypes

Genes whose perturbation gives this phenotype (6):
- Ankrd31 (ankyrin repeat domain 31): Ankrd31<em1Atot>/Ankrd31<em1Atot> PMID:31000436; Ankrd31<em1Sky>/Ankrd31<em1Sky> PMID:31003867
- Ccnb1ip1 (cyclin B1 interacting protein 1): Ccnb1ip1<mei4>/Ccnb1ip1<mei4> PMID:17784788
- Exo1 (exonuclease 1): Exo1<tm1Wed>/Exo1<tm1Wed> PMID:12629043
- Meiosin (meiosis initiator): Meiosin<em1Keish>/Meiosin<em1Keish> PMID:32032549
- Mir202 (microRNA 202): Mir202<em1Hncs>/Mir202<em1Hncs> PMID:35712867
- Zcwpw1 (zinc finger, CW type with PWWP domain 1): Zcwpw1<em1(IMPC)Tcp>/Zcwpw1<em1(IMPC)Tcp> PMID:32744506

Phenotype: absent chiasmata formation
during meiosis I there are no observable cross-over regions where nonsister chromatids of homologous chromosomes recombine with each other
Identifier: MP:0008967
Parent terms: is a abnormal chiasmata formation
